GO term: regulation of autophagosome maturation
Species: Macaca mulatta
Database: Gene Ontology annotations
Description: Any process that modulates the frequency, rate or extent of autophagosome maturation.
Identifier: GO:1901096
Synonyms: regulation of autophagic vacuole fusion; regulation of autophagosome fusion
Parent terms: is a regulation of macroautophagy; is a regulation of organelle organization; is a regulation of protein-containing complex disassembly
Regulates: regulates autophagosome maturation
Child terms with annotated genes: negative regulation of autophagosome maturation (5); positive regulation of autophagosome maturation (5)
Aspect: biological process
Evidence codes: IBA biological aspect of ancestor; IEA electronic annotation

Genes annotated directly (2):
- TBC1D25 (TBC1 domain family member 25): involved in, IEA; IBA
- CLEC16A (C-type lectin domain containing 16A): involved in, IBA

Genes annotated directly: involved in, IEA (4):
ATG12, CLN3, ATG5, TECPR1

Further genes annotated to more specific terms (9):
ADRB2, CALCOCO2, F7H478, FYCO1, PHF23, SMCR8, TMEM39A, TOM1, UBQLN4
